# coronary artery disease

Organism: Rattus norvegicus
Source: Rat Genome Database disease ontology annotations
Further genes annotated only to more specific terms: 360
Evidence codes: IDA direct assay; IEP expression pattern; IMP mutant phenotype; ISO sequence orthology; ISS sequence or structural similarity

An artery disease that is characterized by plaque building up along the inner walls of the arteries of the heart resulting in a narrowing of the arteries and a reduced blood supply to the cardiac muscles.

Genes annotated directly (249):
- Abca1: ISO PMID:11086027; ISO from GAD PMID:15118671
- Abcc6: ISO PMID:12176944
- Abcg5 (ATP binding cassette subfamily G member 5): ISO from CTD PMID:11099417
- Abcg8: ISO from CTD PMID:11099417; ISO from ClinVar PMID:25741868
- Abo: ISO from CTD PMID:21378990
- Acat2: susceptibility, ISO PMID:16195894
- Ace (angiotensin I converting enzyme): ISO from CTD PMID:14989558; ISO from GAD PMID:15118671 | susceptibility, ISO PMID:12975417
- Acp1: ISO PMID:19246900
- Adamts7: ISO from CTD PMID:21378990
- Adipoq: ISO PMID:17878891 | susceptibility, ISO PMID:27218147
- Adrb3: ISO PMID:9126344
- Adtrp: ISO from CTD PMID:21378986
- Ager: ISO PMID:22337222 | susceptibility, ISO PMID:20668462
- Agt: ISO from GAD PMID:15118671
- Agtr1a: ISO from GAD PMID:15118671 | susceptibility, ISO PMID:12975417
- Agxt2: ISO PMID:30284143
- Ahsg: ISO PMID:17062776 | susceptibility, ISO PMID:17062776
- Akt1 (AKT serine/threonine kinase 1): ISO PMID:18054314
- Alox5ap: ISO PMID:19596330
- Ampd1: susceptibility, ISO PMID:11028479
- Angptl4: ISO from CTD PMID:27135400
- Anks1a: ISO from CTD PMID:21378990
- Apcs: ISO from CTD PMID:12714198
- Aph1b: ISO PMID:18987747
- Apoa1: ISO from GAD PMID:15118671; ISO PMID:2128269; ISO from CTD PMID:27135400
- Apoa2: ISO PMID:17923573
- Apoa5: ISO PMID:15177130; ISO from CTD PMID:24097064
- Apob: ISO from GAD PMID:15118671; ISO PMID:28167353; ISO PMID:9585673
- Apoc3: ISO PMID:14709372; ISO PMID:15059615; ISO from GAD PMID:15118671; 1 more
- Apoe: IMP PMID:28808185; ISO PMID:12860263; ISO PMID:15059615; 1 more | susceptibility, ISO PMID:14563588
- Apom: susceptibility, ISO PMID:17674965
- Ar (androgen receptor): ISO from GAD PMID:15118671
- Arhgap31 (Rho GTPase activating protein 31): susceptibility, ISO PMID:19706030
- Atp2b1: ISO from CTD PMID:22751097
- Bche: susceptibility, ISO PMID:17852836
- Brinp3: ISO PMID:27461004
- Btnl2 (butyrophilin-like 2): susceptibility, ISO PMID:19882345
- C5h1orf167: ISO PMID:31175347
- Carf: ISO from CTD PMID:34961328
- Cbs (cystathionine beta synthase): ISO PMID:12855221
- Ccl2: IEP PMID:16297799; ISO from CTD PMID:11500196; ISO PMID:9537339
- Ccl26: susceptibility, ISO PMID:16620281
- Ccr1: ISO PMID:12742282
- Ccr2: ISO PMID:12426226
- Ccr5: IEP PMID:17449418
- Cd36: ISO from ClinVar PMID:25741868
- Cd40lg: IEP PMID:23819214; ISO from CTD PMID:16368305; ISO PMID:16494885; 2 more
- Cdh5 (cadherin 5): ISO PMID:14695457
- Cdkn2b: ISO from CTD PMID:23104008
- Celsr2: ISO from CTD PMID:34961328
- Chi3l1: ISO PMID:17627189
- Clcn6: susceptibility, ISO PMID:26740945
- Clu: ISO PMID:20711835
- Cpe: severity, ISO PMID:18080843
- Crp: ISO PMID:19615354; ISO from CTD PMID:24868163
- Cst3: ISO PMID:17983622
- Cubn: susceptibility, ISO PMID:33004870
- Cxcl12: ISO from CTD PMID:21378990
- Cyba: ISO PMID:14709372; ISO from GAD PMID:15118671
- Cyp27a1: ISO from ClinVar PMID:25741868
- Cyp2r1: ISO PMID:25003556
- Dab2ip: onset, ISO PMID:30595311
- Ddah1: ISO PMID:30284143
- Ddah2: ISO from CTD PMID:17267746
- Ece1: ISO PMID:10973835; ISO PMID:8994440
- Edn1: ISO PMID:7968078 | severity, ISO PMID:18923236 | treatment, IMP PMID:11927217
- Eng: severity, ISO PMID:21667051
- Ephx2: ISO PMID:14732757
- Epo: ISO from CTD PMID:25245553
- Ercc2: susceptibility, ISO PMID:27566080
- Ercc5: ISO PMID:35934844
- Esr1: ISO PMID:16159931; ISO from CTD PMID:20559769
- Esr2: ISO PMID:16099331; ISO from CTD PMID:20559769
- F2: treatment, ISO PMID:14961168
- F7: ISO PMID:10599031; ISO PMID:11334615; ISO PMID:8522401
- Fabp2: ISO PMID:15059615
- Fcgr2a: ISO PMID:20973705
- Fcgr3a: susceptibility, ISO PMID:15910853
- Fes: ISO from CTD PMID:34961328
- Fgb: ISO PMID:8565160
- Fgf2: ISO PMID:14585103
- Fto: ISO PMID:24622111; ISO PMID:28167353
- Furin: ISO from CTD PMID:34961328
- Gck: susceptibility, ISO PMID:15173029
- Gdf15: ISO from CTD PMID:20855664
- Gfod1: ISO from CTD PMID:34961328
- Ggcx: ISO from CTD PMID:34961328
- Gja4: ISO PMID:15059615
- Gnb3 (G protein subunit beta 3): ISO from CTD PMID:16141801
- Gp6: treatment, ISO PMID:18585516
- Gpx1 (glutathione peroxidase 1): ISO PMID:12655278; ISO PMID:16338763
- Gpx3 (glutathione peroxidase 3): ISO PMID:21679057
- Gsr: ISO PMID:16338763
- Gstm1 (glutathione S-transferase mu 1): susceptibility, ISO PMID:16620396; ISO PMID:19102712
- Gstt1: susceptibility, ISO PMID:16620396; ISO PMID:19102712
- Gucy1a1: ISO from CTD PMID:22751097
- Hectd4: ISO from CTD PMID:22751097
- Hes6: ISO PMID:35934844
- Hgf: ISO PMID:11669408
- Hhipl1: ISO from CTD PMID:21378990
- Hmgcr: ISO PMID:12742282
- Hmox1: ISO from CTD PMID:12136229; ISO PMID:12377749 | susceptibility, ISO PMID:12136229
- Hnf1a: susceptibility, ISO PMID:25202455; ISO PMID:28035729; ISO PMID:33004870
- Hp: ISO PMID:884791
- Hsd11b1 (hydroxysteroid 11-beta dehydrogenase 1): sexual dimorphism, ISO PMID:23009206
- Hspd1: severity, ISO PMID:11222468
- Ica1l: ISO from CTD PMID:34961328
- Il10: ISO PMID:16460885 | susceptibility, ISO PMID:29525679
- Il15: ISO PMID:16109314
- Il1b: ISO PMID:22780915
- Il1rl1: severity, ISO PMID:20602249
- Il6: ISO PMID:19368923
- Irak1: ISO from CTD PMID:20524934
- Irs1: ISO from CTD PMID:10591678; ISO PMID:10591678
- Jcad: ISO from CTD PMID:21378988
- Kalrn: onset, ISO PMID:19706030 | severity, ISO PMID:25316661 | susceptibility, ISO PMID:27218147; ISO PMID:30483314
- Kcne2: ISO from CTD PMID:34961328
- Kcnj8 (potassium inwardly-rectifying channel, subfamily J, member 8): ISS from MouseDO
- Kif6: ISO PMID:18222354 | sexual dimorphism, ISO PMID:25629058 | treatment, ISO PMID:26443250
- Kl: ISO from CTD PMID:12669274; ISO PMID:16579981; ISO PMID:16979405
- Ldlr: ISO from CTD PMID:21378990
- Lepr: susceptibility, ISO PMID:27257426
- Lipa: ISO from CTD PMID:21378988
- Lipc: ISO PMID:11916946; ISO PMID:15099346; ISO from GAD PMID:15118671 | susceptibility, ISO PMID:33004870
- Lipg: ISO PMID:16354105
- Lmod1: ISO from CTD PMID:28530674
- Lox: IDA PMID:12393934
- Lpl: ISO PMID:8641022
- Lrp8: onset, ISO PMID:17847002
- Lta: ISO from CTD PMID:15266304; ISO PMID:15973460
- Lum: ISO PMID:11890723
- Map3k7: ISO PMID:32495070
- Mat2a: ISO from CTD PMID:34961328
- Mef2a: ISO PMID:15811259
- Mia3: ISO from CTD PMID:21378990
- Mir1: disease progression, ISO PMID:25728840
- Mir126a (microRNA 126a): disease progression, ISO PMID:25728840 | severity, ISO PMID:27497911
- Mir133a1: ISO PMID:25728840
- Mir145: disease progression, ISO PMID:25938589
- Mir146a: ISO from CTD PMID:20524934; ISO PMID:31866771 | susceptibility, ISO PMID:26909569
- Mir146b: ISO from CTD PMID:20524934
- Mir155: ISO PMID:31866771
- Mir195: ISO PMID:25728840
- Mir196a2 (microRNA 196a-2): ISO PMID:32092393
- Mir208a: ISO PMID:25728840
- Mir21: ISO PMID:25728840; ISO PMID:31866771
- Mir214: ISO PMID:25728840
- Mir223 (microRNA 223): treatment, ISO PMID:25350775
- Mir30a: disease progression, ISO PMID:25728840
- Mir30e: ISO PMID:30816508
- Mir320a: disease progression, ISO PMID:25728840
- Mir423: ISO PMID:30289085 | disease progression, ISO PMID:32404537
- Mir499a: ISO PMID:32092393
- Mlxipl: susceptibility, ISO PMID:19571538; ISO PMID:21726544; ISO PMID:25179879
- Mmp1: ISO PMID:17893005 | severity, ISO PMID:15619398
- Mmp12 (matrix metallopeptidase 12): susceptibility, ISO PMID:10807873
- Mmp3: ISO PMID:16100452; ISO PMID:17893005; ISO from CTD PMID:8662692
- Mmp9: susceptibility, ISO PMID:15191941 | treatment, IEP PMID:26261622
- Mras: ISO from CTD PMID:21378990
- Mrps6: ISO from CTD PMID:21378990
- Mthfr: susceptibility, ISO PMID:12387655; ISO PMID:24315498
- Mylk: susceptibility, ISO PMID:19706030
- Nampt: ISO PMID:17283255
- Nat2: ISO from CTD PMID:21572414
- Nbeal1: ISO from CTD PMID:34961328
- Ngf: ISO PMID:11935372
- Ngfr: ISO PMID:11935372
- Nnmt: severity, ISO PMID:28174167
- Nod2 (nucleotide-binding oligomerization domain containing 2): ISO PMID:21565239
- Nos2: ISO PMID:14764920 | severity, ISO PMID:14636285
- Nos3: ISO from CTD PMID:10510054; ISO PMID:8564837 | susceptibility, ISO PMID:16284093; ISO PMID:19761682
- Nppa: ISO PMID:12514664; ISO PMID:22170009
- Nppb: ISO from CTD PMID:18022110
- Nr1h3: ISO PMID:28871240
- Nr3c1: ISO PMID:12623935
- Ogg1: susceptibility, ISO PMID:23368530
- Olr1: ISO PMID:15562935 | severity, ISO PMID:12810610
- Pappa: ISO from CTD PMID:11586954 | severity, ISO PMID:16055491
- Parl: susceptibility, ISO PMID:18758826
- Pcsk9: ISO from CTD PMID:21378990
- Pdgfd: ISO from CTD PMID:21378988
- Pecam1: ISO PMID:11795274; ISO PMID:12732396; ISO from CTD PMID:28530674
- Phactr1: ISO from CTD PMID:21378990; ISO PMID:31499127 | sexual dimorphism, ISO PMID:30777881 | susceptibility, ISO PMID:27066539; ISO PMID:27517945; ISO PMID:27893421; 1 more
- Pik3c2g: ISO from ClinVar PMID:25741868
- Pla2g7: disease progression, ISO PMID:17070179 | susceptibility, ISO PMID:15115767
- Plpp3: ISO from CTD PMID:21378990
- Pnpla3: ISO PMID:31377187
- Pon1: ISO PMID:11917194; ISO PMID:15785307; ISO from CTD PMID:21629682 | susceptibility, ISO PMID:10729395
- Pon2: severity, ISO PMID:12454802
- Ppara: susceptibility, ISO PMID:16043164
- Pparg: ISO PMID:21709632
- Ppp4c: ISO PMID:30015926
- Prdm16 (PR/SET domain 16): ISO from CTD PMID:35590109
- Procr: ISO from CTD PMID:28530674
- Psrc1 (proline and serine rich coiled-coil 1): ISO from CTD PMID:34961328
- Ptgs2: ISO from CTD PMID:14642682
- Pth: ISO PMID:23460043
- Ptpn1 (protein tyrosine phosphatase, non-receptor type 1): ISO PMID:21676396
- Ptpn22: ISO PMID:21846984
- Ptprd: ISO PMID:22216278
- Rbp4: ISO PMID:21645024 | disease progression, ISO PMID:18854400 | severity, ISO PMID:31278889 | sexual dimorphism, ISO PMID:25437889 | susceptibility, ISO PMID:25479076
- Rora (RAR-related orphan receptor A): ISO PMID:35934844
- Sars1: ISO from CTD PMID:34961328
- Sele: susceptibility, ISO PMID:17578587
- Selp: ISO from ClinVar
- Serpina1: ISO PMID:7832094
- Serpine1: susceptibility, ISO PMID:9484978
- Serpinf2: ISO PMID:9184412
- Sh2b3: ISO from CTD PMID:21378990
- Slc2a4: ISO PMID:21645024
- Slc5a3: ISO from CTD PMID:34961328
- Smad3 (SMAD family member 3): ISO from ClinVar PMID:25741868
- Soat2: susceptibility, ISO PMID:16195894
- Sod1: ISO PMID:16338763
- Sod3 (superoxide dismutase 3): ISO PMID:10811593
- Sort1: ISO from CTD PMID:21378990
- Spp1: ISO PMID:21034455
- Srebf1: disease progression, ISO PMID:28367087 | severity, ISO PMID:31610782 | susceptibility, ISO PMID:12752570
- Srebf2: disease progression, ISO PMID:28367087
- Tap1: ISO from GAD PMID:15118671
- Tbx2: ISO from CTD PMID:35590109
- Tcf21: ISO from CTD PMID:21378990 | susceptibility, ISO PMID:26909569
- Tek: ISO PMID:12814387
- Tert: ISO from CTD PMID:16890917
- Tgfb1 (transforming growth factor, beta 1): ISO from GAD PMID:15118671
- Thbd: severity, ISO PMID:17012137
- Tll1: severity, ISO PMID:21911782
- Tlr4: ISO PMID:15632890; ISO from CTD PMID:20524934
- Tnf: ISO PMID:15059615
- Tnfrsf11b: ISO PMID:15926884
- Tnfrsf1a: severity, ISO PMID:19845893
- Tnni3: ISO PMID:12221049
- Tp53: ISO PMID:29482350
- Traf6: ISO from CTD PMID:20524934
- Trib1: ISO from CTD PMID:24097064
- Ttn: ISO PMID:12221049
- Twist1: ISO from CTD PMID:34961328
- Vamp5: ISO from CTD PMID:34961328
- Vamp8: ISO from CTD PMID:34961328
- Vdr: severity, ISO PMID:9761785
- Vegfa: ISO from CTD PMID:14668888; ISO PMID:15754021
- Vim: ISO PMID:21938407
- Vtn: ISO PMID:15678274
- Wdr12: ISO from CTD PMID:21378990
- Wrn: ISO PMID:11186893
- Xrcc1: onset, ISO PMID:24315498
- Xrcc3: susceptibility, ISO PMID:23368530
- Zc3hc1: ISO from CTD PMID:21378990
- Zfyve21: ISO from ClinVar PMID:25741868

Shown not to apply (15):
- Adrb3 : no association, ISO PMID:11229427
- Apoa5 : no association, ISO PMID:15306190
- Apob : no association, ISO PMID:1732399
- Cd14 (CD14 molecule)
- Hfe (homeostatic iron regulator)
- Hmox1 : no association, ISO PMID:14691581
- Il10 : no association, ISO PMID:29525679
- Itga2 (integrin subunit alpha 2)
- Kif6 : no association, ISO PMID:19371834; ISO PMID:21458191; ISO PMID:26997531
- Ldlr : no association, ISO PMID:16459141
- Lipc : no association, ISO PMID:12689525
- Lrp8 : no association, ISO PMID:18592168
- Mthfr : no association, ISO PMID:15648053
- Nos2 : no association, ISO PMID:15843225
- Pecam1 : no association, ISO PMID:10780329

Identifier: DOID:3393
Synonyms: coronary arteriosclerosis; Coronary Artery Diseases; CORONARY ARTERY DISORDER; Coronary Atherosclerosis; Ischemic Heart Disease; myocardial ischemia
Parent terms: is a artery disease; is a arteriosclerosis; is a Coronary Disease
Child terms with annotated genes: coronary artery vasospasm (7); coronary thrombosis (3); coronary stenosis (39); myocardial infarction (456); intermediate coronary syndrome (25); Cardiac Allograft Vasculopathy (3); Coronary Artery Disease, Autosomal Dominant 2 (2); Coronary Artery Disease, Autosomal Dominant 1 (1); Medial Coronary Sclerosis of Infancy (1)
